Organism: Homo sapiens
Source: miEAA, NPInter mature

microRNAs (25):
- hsa-miR-924
- hsa-miR-1236-3p
- hsa-miR-1252-5p
- hsa-miR-455-3p
- hsa-miR-500b-5p
- hsa-miR-524-3p
- hsa-miR-4278
- hsa-miR-328-3p
- hsa-miR-1976
- hsa-miR-1265
- hsa-miR-513a-3p
- hsa-miR-362-3p
- hsa-miR-627-5p
- hsa-miR-4279
- hsa-miR-635
- hsa-miR-432-3p
- hsa-miR-3198
- hsa-miR-2278
- hsa-miR-545-3p
- hsa-miR-586
- hsa-miR-488-3p
- hsa-miR-3183
- hsa-miR-198
- hsa-miR-525-3p
- hsa-miR-609

microRNA set: CHGA
